Compound: PD225905
Species: Homo sapiens
Database: Probes & Drugs

Targets (5):
- KMT2A (lysine methyltransferase 2A): biochemical pActivity 4.5
- RORC (RAR related orphan receptor C): biochemical pActivity 4.6
- KDM4E (lysine demethylase 4E): biochemical pActivity 4.55
- MEN1 (menin 1): biochemical pActivity 4.5
- RPL19A: biochemical pActivity 5.13
